Organism: Xenopus tropicalis
Source: Gene Ontology annotations
Aspect: molecular function
Evidence codes: IBA biological aspect of ancestor; IEA electronic annotation

Genes annotated directly (1):
- gss: enables, IEA; IBA

GO term: glutathione synthase activity
Catalysis of the reaction: L-gamma-glutamyl-L-cysteine + ATP + glycine = ADP + glutathione + 2 H+ + phosphate.
Identifier: GO:0004363
Parent terms: is a acid-amino acid ligase activity; is a non-ribosomal peptide synthetase activity
